mitochondrial ribosome
Candida parapsilosis CDC317, Gene Ontology annotations

A ribosome found in the mitochondrion of a eukaryotic cell; contains a characteristic set of proteins distinct from those of cytosolic ribosomes.

Identifier: GO:0005761
Parent terms: is a organellar ribosome; part of mitochondrial matrix
Aspect: cellular component
Evidence codes: IEA electronic annotation

Genes annotated directly (1):
- MRPL4: located in, IEA
